Pathway: Signaling events regulated by Ret tyrosine kinase
Species: Mus musculus
Database: NCI-Nature Pathway Interaction Database, Enrichment Map gene sets
Note: members projected from human orthologs

Genes (38):
- Pik3r1 (phosphoinositide-3-kinase regulatory subunit 1)
- Prkaca (protein kinase, cAMP dependent, catalytic, alpha)
- Shc1 (src homology 2 domain-containing transforming protein C1)
- Mapk3 (mitogen-activated protein kinase 3)
- Dok1 (docking protein 1)
- Grb7 (growth factor receptor bound protein 7)
- Nck1 (non-catalytic region of tyrosine kinase adaptor protein 1)
- Pik3ca (phosphatidylinositol-4,5-bisphosphate 3-kinase catalytic subunit alpha)
- Creb1 (cAMP responsive element binding protein 1)
- Rhoa (ras homolog family member A)
- Dok4 (docking protein 4)
- Grb10 (growth factor receptor bound protein 10)
- Sos1 (SOS Ras/Rac guanine nucleotide exchange factor 1)
- Grb2 (growth factor receptor bound protein 2)
- Dok6 (docking protein 6)
- Gab1 (growth factor receptor bound protein 2-associated protein 1)
- Pxn (paxillin)
- Mapk8 (mitogen-activated protein kinase 8)
- Hras (Hras proto-oncogene, GTPase)
- Bcar1 (breast cancer anti-estrogen resistance 1)
- Gfra1 (glial cell line derived neurotrophic factor family receptor alpha 1)
- Gdnf (glial cell line derived neurotrophic factor)
- Rac1 (Rac family small GTPase 1)
- Irs2 (insulin receptor substrate 2)
- Irs1 (insulin receptor substrate 1)
- Ptpn11 (protein tyrosine phosphatase, non-receptor type 11)
- Src (src proto-oncogene, non-receptor tyrosine kinase)
- Shank3 (SH3 and multiple ankyrin repeat domains 3)
- Ret (ret proto-oncogene)
- Rasa1 (RAS p21 protein activator 1)
- Ptk2 (PTK2 protein tyrosine kinase 2)
- Crk (Crk proto-oncogene, adaptor protein)
- Frs2 (fibroblast growth factor receptor substrate 2)
- Jun (Jun proto-oncogene, AP-1 transcription factor subunit)
- Dok5 (docking protein 5)
- Rap1a (Rap1a member of RAS oncogene family)
- Prkca (protein kinase C, alpha)
- Mapk1 (mitogen-activated protein kinase 1)
